# LU65

Organism: Homo sapiens
Source: Harmonizome dataset CCLE Cell Line Gene CNV Profiles
Set type: cell line
Association: gene-cell line associations by copy number variation of gene across cell lines
Measurement: copy number variation by microarray

A immortal human cell line cell that has the characteristics: Human lung carcinoma cell line. TKG0442(Deposited from Tohoku Univ.). (Cell Line Ontology, CLO_0050059)

High copy number (273):
TRG-AS1, DDX39A, NAALADL2, ZNF423, LGI1, PIPSL, RBP4, PDE6C, FFAR4, CYP2C8, CYP2C9, NOC3L, HELLS, PLCE1-AS1, CYP2C18, TBC1D12, PLCE1, ALDH18A1, TCTN3, ACSM6, ENTPD1, CC2D2B, PDLIM1, SORBS1, NAALADL2-AS3,
MIR4789, CYP2C19, SLC35G1, TNFSF10, GHSR, DENND1C, ZIC1, ZIC4, P2RY14, P2RY13, GPR171, ERICH6, GPR87, SIAH2, TM9SF3, TLL2, DNTT, OPALIN, PIK3AP1, LCOR, SLIT1-AS1, FRA10AC1, CLRN1, CLRN1-AS1, FRAT1,
FRAT2, ARHGAP19, PGAM1, EXOSC1, ZDHHC16, RRP12, BLNK, MIR3157, IGSF10, MIR5186, P2RY12, TMEM14EP, P2RY1, RAP2B, FNDC3B, RNF13, ANKUB1, COMMD2, WWTR1, LOC646903, TM4SF1, TM4SF4, PFN2, TM4SF18, EIF2A,
SERP1, WWTR1-AS1, CPB1, CPA3, AGTR1, AADACP1, AADACL2, ZNF518A, MYNN, TERC, ACTRT3, MED12L, SELENOT, MBNL1-AS1, MBNL1, TDRP, CCNJ, LOC286083, C15orf40, BTBD1, TSC22D2, CP, HLTF, GYG1, HPS3,
HLTF-AS1, SUCNR1, AADAC, RRP1B, MIR596, CLN8, KBTBD11, SUGT1P1, ANKRD18B, ENTPD1-AS1, ZNF596, FBXO25, ERICH1, NLGN1, MORC4, ARHGAP19-SLIT1, SLIT1, LSG1, FAM43A, ATP13A3, MGC2889, GP5, ATP13A5, ATP13A3-DT, PLAAT1,
CPN2, LINC00887, HES1, LRRC15, TMEM44-AS1, TMEM44, ANXA2P2, PTENP1, PRSS3, OPA1-AS1, DLGAP2, XXYLT1, LOC100507391, MRPL3, SNORA58, HSF2BP, RPL23AP53, CYP7B1, NCBP2, NCBP2AS2, OPA1, PIGZ, CD72, TESK1, MIR4667,
CIMIP2B, RUSC2, LOC647323, DPPA2P3, ACAP2, PCAT1, SNORD121A, UBE2R2, UBAP1, TRPS1, ARHGEF39, SIT1, RMRP, CCDC107, SPATA31F2P, ATP8B5P, DNAJB5, FANCG, ATOSB, VCP, PIGO, STOML2, PHF24, SPATA31G1, FLJ46066,
DCAF12, UBAP2, KIF24, NUDT2, MYORG, UNC13B, SPMIP6, ENHO, DNAI1, FAM219A, ATP13A4, SPATA31F1, GALT, CCL21, CCL19, CCL27, IL11RA, LINC00536, RPP25L, DCTN3, CNTFR, SIGMAR1, ARID3C, CNTFR-AS1, TXLNB,
ADCY8, SLC66A1LP, PTX3, FGF12, H1-10-AS1, COPG1, H1-10, HMCES, SNORA7B, RPL32P3, ARHGEF10, VEPH1, CCNL1, LINC00881, LINC00880, LEKR1, MB21D2, XRN1, RNF7, GRK7, ATP1B3, PAQR9, LOC100507389, TRPC1, LOC100289361,
U2SURP, CHST2, MIR548AQ, SLC9A9-AS1, PPP1R2, GK5, LINC00977, PLS1, OR51A4, TFDP2, PLOD2, PLSCR2, PLSCR4, PLSCR5, CADPS, MRPL13, PLSCR1, LRATD2, ATR, PCOLCE2, COL14A1, MIR1204, SIK1, TBL1XR1, OR51A2,
LINC01014, MUC4, LINC00578, TNS2, PWWP3B, MYC, RIPPLY1, CLDN2, RADX, PLCH1, ETFRF1, DNAI7, IRAG2, KRAS, RNF128, TBC1D8B, SPRYD3, GPR160, SEC62, LOC100128164, SAMD7, LRRIQ4, LMNTD1

Low copy number (220):
PTCHD1, NEK11, TPTE2P1, FRMD3, ABCB7, PTPRA, BEND3P3, LDLRAD3, PRKACB, OR5P2, CTSO, MRPS28, TPD52, MED6, LOC100130451, OR11H1, GJD2, ACTC1, CCDC102B, ARHGEF12, JMJD1C, TTC9, FAM111A, FAM111B, DTX4,
MPEG1, MIR128-1, GARIN6, IKZF2, ZNF770, TG, TOX, GPR137B, EYA2, RNU6-34P, RNU6-33P, MNAT1, PLRG1, FGG, FGA, LOC283194, ANP32AP1, NPY2R, AQR, MAB21L2, RBM46, LRAT, RNF175, TLR2, SFRP2,
FGB, SNORD73A, PRSS48, GUCY1B1, ASIC5, TDO2, NPAS3, MAP9, MIR548AJ2, RMDN2, ANXA2P1, TIGD4, SH3D19, RPS3A, LCORL, LOC340017, PTK2, MND1, TRIM2, FHIP1A, MIR3140, MIR4453, MIR4453HG, GRIA2, VPS13B,
GLRB, PDGFC, FHDC1, PPID, C4orf46, ETFDH, PCDH11X, MIR3688-2, MIR3688-1, DCHS2, NAF1, FNIP2, TMEM144, RXFP1, GASK1B, TMEM154, TMEM131L, CCNE1, ARFIP1, GUCY1A1, USP25, RAPGEF2, R3HDM1, KCTD19, LRRC36,
SNRPD1, TMA16, TKTL2, ESCO1, MIR320C1, MIR133A1, MIR1-2, FBXW7, ANP32CP, CLDN5, LINC00895, LRRC74BNL, P2RX6, SERPIND1, MIB1, POM121L4P, P2RX6P, SLC7A4, NPY1R, NPY5R, PEX26, TUBA8, GP1BB, SEPTIN5, SEPT5-GP1BB,
UFD1, SNAP29, NALCN, CRKL, ABHD3, NBEAL1, LRRC74B, TMEM191A, ANKRD62P1-PARP4P3, GREB1L, PAX5, AIFM3, TBX1, DGCR6L, MIR1286, RTN4R, MRPL40, C22orf39, KLHL22, HIC2, THAP7-AS1, MIR578, MSMO1, GK3, TSSK2,
ESS2, FAM218A, DUX4L4, MIR648, FLJ41941, SNTG1, ZNF74, MIR4761, TRIM61, ATP8A2, ARHGAP10, KLHL2, DGCR11, GSC2, CECR2, TRIM60, ATP6V1E1, DCLK2, HSFY1P1, APELA, MED15, MIR3198-1, THAP7, LZTR1, CECR3,
SCARF2, CDC45, NALF1, DGCR5, TMEM192, CCT8L2, HDHD5-AS1, TMEM121B, MICAL3, ROCK1, LINC00896, LOC284865, BID, SPMIP2, COMT, GATA6, MIR185, ADA2, TMEM191C, FRMPD2B, MPP7, IL17RA, ZDHHC8, LOC388849, RANBP1,
TRMT2A, MIR3618, CECR7, DGCR2, HDHD5, MIR1306, BCL2L13, TXNRD2, NR3C2, TLL1, CPE, GAB4, CSN3, ANXA10, DDX60, DGCR8, CBR4, CTAGE1, HPF1, DDX60L
